Alpha-actinin Binding (GO:0051393)
Homo sapiens, Enrichr library GO Molecular Function 2026

Set type: genes annotated to a Gene Ontology molecular function
Resource: http://www.geneontology.org/

Genes (23):
- PDLIM3 (PDZ and LIM domain 3)
- PRICKLE4 (prickle planar cell polarity protein 4)
- CACNA1D (calcium voltage-gated channel subunit alpha1 D)
- NRAP (nebulin related anchoring protein)
- PALLD (palladin, cytoskeletal associated protein)
- KCNN2 (potassium calcium-activated channel subfamily N member 2)
- PDLIM1 (PDZ and LIM domain 1)
- PKD2L1 (polycystin 2 like 1, transient receptor potential cation channel)
- LDB3 (LIM domain binding 3)
- PDLIM7 (PDZ and LIM domain 7)
- PDLIM4 (PDZ and LIM domain 4)
- SYNPO2 (synaptopodin 2)
- PDLIM2 (PDZ and LIM domain 2)
- KCNA5 (potassium voltage-gated channel subfamily A member 5)
- PDLIM5 (PDZ and LIM domain 5)
- CACNA1C (calcium voltage-gated channel subunit alpha1 C)
- RARA (retinoic acid receptor alpha)
- TTN (titin)
- DAG1 (dystroglycan 1)
- MYOT (myotilin)
- MAGI1 (membrane associated guanylate kinase, WW and PDZ domain containing 1)
- PPARG (peroxisome proliferator activated receptor gamma)
- MYPN (myopalladin)
